Compound: GW566221A
Species: Homo sapiens
Database: DSigDB
Evidence: kinase inhibitor profiling, GSK panel

Targets (2):
- EGFR (epidermal growth factor receptor): 7.82% of control activity at 1uM
- ERBB4 (erb-b2 receptor tyrosine kinase 4): 5.87% of control activity at 1uM
